positive regulation of timing of catagen
Bos taurus, Gene Ontology annotations

Any process that activates or increases the frequency, rate or extent of timing of catagen, the regression phase of the hair cycle.

Identifier: GO:0051795
Parent terms: is a positive regulation of hair follicle maturation; is a regulation of timing of catagen
Regulates: positively regulates catagen
Aspect: biological process
Evidence codes: ISS sequence or structural similarity

Genes annotated directly (1):
- TGFB2 (transforming growth factor beta 2): involved in, ISS
